# floor plate development

Organism: Danio rerio
Source: Gene Ontology annotations
Aspect: biological process
Evidence codes: IMP mutant phenotype

The progression of the floor plate over time from its initial formation until its mature state.

Genes annotated directly (6):
- dla (deltaA): acts upstream of or within, IMP PMID:10074451
- foxa2 (forkhead box A2): acts upstream of or within, IMP PMID:12453456; IMP PMID:21172337
- foxh1 (forkhead box H1): acts upstream of or within, IMP PMID:9007234
- nkx2.2a (NK2 homeobox 2a): acts upstream of or within, IMP PMID:18176560
- shha (sonic hedgehog signaling molecule a): acts upstream of or within, IMP PMID:10694427
- tdgf1 (teratocarcinoma-derived growth factor 1): acts upstream of or within, IMP PMID:9007234

Further genes annotated to more specific terms (5):
gli1, smo, sap130b, mib1, sap130a

Identifier: GO:0033504
Parent terms: is a animal gross anatomical part developmental process; part of neural tube development
Child terms with annotated genes: floor plate morphogenesis (9)
